PMC8820483-Table7.xlsx-HF Vs LF-mRNA LTF
Homo sapiens, Enrichr library Rummagene transcription factors

Study: PMC8820483
Set type: gene sets mined from supplementary tables of open-access papers
Resource: https://rummagene.com/

Genes (20):
CNNM3, ADAMTS16, DENND1A, ZWINT, TET3, OPCML, ALOX5, ATXN7L3, CBARP, PEG3, ZBTB7A, NLRC5, GLI3, WNT5A, IGSF10, FGFR1, DAB2IP, MROH5, AMOTL1, SPOCD1
